Organism: Homo sapiens
Source: Harmonizome dataset Klijn et al., Nat. Biotechnol., 2015 Cell Line Gene Expression Profiles
Set type: cell line
Association: gene-cell line associations by differential expression of gene across cell lines
Measurement: gene expression by RNA-seq

High expression (895):
GFPT2, LOC100129361, SBNO1, PRH1-PRR4, FLJ42351, EIF2B1, BBS10, SF3B5, TNIP1, KCNJ5-AS1, MTHFD2L, ARHGAP18, BZW1, YBX3, PAFAH1B2, CAPRIN2, TRIM52-AS1, DHX16, OGFOD2, TRIM39, KMT5A, ARL6IP4, FLOT1, PCDHB13, MPHOSPH9,
PROB1, NRM, FBXL13, TRPV2, DUSP18, HSPA12B, HPCAL1, TRIM39-RPP21, TWF1, TARBP2, ELOA, LOC257396, TRIP12, LPIN1, LOC100335030, EXOC3-AS1, GTF2H4, LOC728613, DDX41, SLC4A7, LOH12CR2, FBXW11, IFNAR1, ABHD16B, LOC100049716,
NAGS, FOXJ2, RPP21, ALG10B, SLC20A1, CDCP1, ABHD14B, ATG7, ATG13, CDK2AP1, PPP1R18, PANX1, KLHL42, TMED2, PIGA, SNRNP35, GNL1, SH2D2A, PHC1, QSER1, TCP11L1, LOC100507507, MLX, ZNF571-AS1, ZNF268,
UQCC1, TPI1, ROBO3, HCG18, CD59, PPP1R11, CENPBD2P, SERINC3, ARL2-SNX15, IFT52, ZW10, MYO10, KIAA1191, DUSP5, TMEM131, DDX55, CEP170, MYEOV, GAS2L1, MTRFR, L3MBTL1, ZNF300, ALKBH8, PRMT5-AS1, MAPKAP1,
MAP4K4, HDAC8, TSPAN17, NUMB, MRPL36, EIF5B, AKT1S1, ERRFI1, CLIC1, ELK3, MYH16, ETF1, CFL1, TRIM27, ZNF850, FMNL3, AOC2, PRMT5, ZNF274, C16orf95, DNMBP-AS1, RNF26, DELE1, CLDN12, GABBR1,
ERCC1, CYFIP1, MRPL52, ARL2, ARL10, LRP10, MAGOHB, CENPQ, STRAP, DOCK4, ZBED11, JRKL, TMCO6, RARS1, RTL8A, MAGI1, HIVEP2, PEX5, CUL2, SP1, ABCF1, HMGA1, RNF215, DNMBP, ASB1,
AGBL2, MAP3K12, SNX15, PRKAA1, ZC3H12C, PURA, RBM27, MIR3605, SERPINB8, DPAGT1, ZNF154, MOCS2, TTC7B, LINC01465, ELOA-AS1, AHNAK, GPR3, EFHC1, EHD1, HIGD2A, TMEM218, BMS1P20, CCDC90B, CLDND1, ZNF792,
RSF1, ITGA2, PRELID1, TTC33, DAXX, PHC2, MAP3K20-AS1, IPO8, NELFE, ALG10, TNFRSF10D, MON1B, DRAP1, NME6, M6PR, C11orf68, NBR1, BRD9, CCDC82, NCOR1, KMT2A, TTN-AS1, EMP3, EHD4, CA5BP1,
NPAT, TMX2, SH3BGRL3, HTR7P1, SMARCAL1, VARS2, LETM2, TAS2R14, SIN3A, CASP8, EFHD2, OSER1-DT, TAF7, LOC646719, HRH1, COG5, PIWIL4, STYK1, USP34, PITPNM2, CCDC91, FBXO30, HYAL3, LUZP1, SLC35F2,
TMSB10, TMEM126A, NECAP1, PGK1, MSANTD4, SLC35E4, DLGAP1-AS1, MRPS18B, SPRED2, LOC728975, SMURF2, ICE1, BCAP29, PELO, PFDN1, FUT8-AS1, LRRC34, PCBP2, PES1, TUG1, BOD1L1, TIMP1, PSMC3IP, LOC100507033, ATP2B1-AS1,
CBL, RRP36, MMGT1, NBAS, SMTN, LOC100507283, FIBP, MOK, PDZD11, CEP72, MSANTD2, RECQL, EMSY, SBF2-AS1, TEP1, NHP2, ZBED8, RIN1, SYCE1L, RALGAPB, CDC123, OSBPL8, POM121, BAG6, COPS6,
ZEB1-AS1, UFD1, PPFIBP1, ERGIC2, ADAMTS6, TRIP13, VTI1B, CHIC1, SLC36A1, USP35, TTI1, PLAUR, VEPH1, MAP3K20, SPRY4, TBL1X, NEDD8-MDP1, TGM2, MT-TC, ASCC2, FAM91A1, TINF2, ZFP69B, GOLT1B, CC2D2A,
CYTOR, FOXD2-AS1, GUSBP1, STEAP1, STX1A, MT-TY, TGFBR2, NSUN2, RNF32-DT, LINC00294, ORAI1, CDCA4, SRSF8, NDUFS4, ZDHHC8, DHRS4, TNNT1, TRIM41, AOC3, KCMF1, KNTC1, TRIM7, EPG5, ATP2B1, SF3A1,
SMURF1, ZNF384, RNASEH2C, G3BP1, LAMA2, SRSF6, RARS2, RYR1, AGPAT1, MYG1, WNK1, MDC1, ZNF175, PLEK2, MTMR12, UBLCP1, DENR, TRIM52, QRICH1, MALINC1, BATF2, TRAM2-AS1, COL11A2, MRPL51, LRRC23,
ITPRIP, METTL21A, PXN, TMCC3, PIN4, NUP205, ZNF599, FRG1BP, POM121C, TIGD1, BET1, RNF214, LINC01144, CNOT4, NT5E, NEDD8, TBC1D5, PTPRF, SMAGP, CEP164, RMND5B, CCR10, RBM12, MIR4315-2, LUZP6,
MTPN, AP2B1, YARS2, ZNRD2, FAM13B, CFAP20DC, HIPK3, HIKESHI, DNAH14, AASDHPPT, FEZ1, NEMP2, ZPR1, CHMP2A, VAC14-AS1, CAP1, TUBB, TMEM35B, NUDC, B4GALT6, HYI, UBA2, CDC42EP2, LAT2, DIP2B,
ODF2L, ZC3HAV1L, BNIP1, REXO2, C1orf216, VAC14, CLDN15, C3orf18, PARP8, KLHL35, MED17, ACP7, TTN, CEP250, DNAJB6, KCNK7, LOC100507460, TLCD5, ODAD1, DNTTIP1, MED21, CASP4, SAMD4B, MIF, ARAP1-AS2,
FBXO33, ANKRD42, MIF-AS1, TBC1D32, RPS15, TRDMT1, ITSN2, KIAA1586, KDM5A, RSPH9, DNM1L, FITM2, PPP1R14B, CUL5, MAN1B1-DT, RNF31, MDP1, EXOSC6, AGBL5, TOX4, GAPDH, CKAP2L, MXD3, GPX3, HBEGF,
TTLL5, TM4SF19, RSPH4A, EIF6, LOC100289097, RELA, C6orf136, BBX, AGAP2-AS1, NKAPD1, DDIAS, FHOD1, MACF1, ARAP1, DCAF16, ZBTB45, VPS51, EI24, NUDT7, CDC14A, C22orf39, INO80C, PIGL, WBP11, MAP1S,
ZCCHC8, IFI27L2, ATL3, SPA17, RAB28, LINC01278, UNC13A, BMAL2, CTNNA1, PCNX4, KATNB1, DUS4L, MAP3K5, DIAPH2, NUDT5, CLMP, SLC35A4, HACL1, MTMR2, KPNA4, AMHR2, FMNL1, ALG8, DCUN1D5, GPATCH2L,
LZTFL1, LINC00910, RSRC2, PIGV, KCTD21, MAP3K7, CCDC71L, LOC554249, CACNB4, NIPA2, PHKA1, CRNKL1, TUBGCP2, FOXM1, TMEM158, HMBS, ARLN, UBE2L3, FBXO9, LOC100506286, CHM, SPATA31H1, RPL37, YY2, GEM,
LOC100652925, REM2, CDK17, MAP3K15, SPATA24, RCN3, LINC00997, CARD8, TM4SF19-DYNLT2B, CREBL2, FAF2, SLC36A4, RAI14, PBX3, POLR1HASP, ABR, BORCS5, RICTOR, MRPS35, SFXN3, NEK10, DAD1, BOD1, ARHGAP5-AS1, ASXL2,
PXN-AS1, LRRC37A6P, LOC100272217, POLR3F, CLNS1A, NSD2, PEMT, FLII, PRPF40B, WDR54, KIF4A, ANTXR2, HLA-L, VEGFB, C11orf71, OXSR1, CUL7, FKBP8, BCL7B, ZNF354B, FYRD1, NOP14-AS1, PTP4A2, ARAP3, PTPN11,
H2AJ, PPP4R1L, SETD3, CATSPERZ, ZNRF2P1, GLRX5, ARHGAP21, RILPL1, CHIC2, KCTD14, SNF8, PAPLN, RGL2, MAP3K7CL, GLIDR, GNAI2, PDE4DIP, CTNNAL1, R3HDM4, DHRS1, HIPK2, QTGAL, BCL10, ALG9, ATG2A,
TUBB6, BICD1, PITPNC1, ZNF23, LCT, DMWD, STK10, EXO5, REEP2, ARR3, FBXO28, CPOX, ARPC1B, FAHD2A, DNAH6, LINC01311, XRN2, MYH15, APBB2, MED10, ACTR5, CWF19L2, LEKR1, IL12RB2, LRRC8C,
BCL6B, SMIM29, CPM, BLOC1S4, GPANK1, CCDC85B, TFIP11, SNHG4, CCT5, EIF3M, ZNF578, TMEM160, SDHD, RNASEH1, CCDC157, ITPR2, LOC642236, RILPL2, TRPT1, DCP1A, PRRT1, NDUFA9, BHLHE40, NR2C2, HK2,
INTS4, POLR1A, AP2S1, CFAP45, TENT4A, ARG2, GNA15, C11orf65, RRAS, MTFP1, PTTG1, TBCEL, PCDHB14, GRK6, BRPF3, NIF3L1, TXNDC9, SEPTIN10, BLTP3B, ATP5MG, ATM, KCTD21-AS1, SUGCT, CEP83-DT, LZTR1,
SNX12, STARD3, DYNC2H1, ERN1, LOC100134091, NIPBL, AOX1, RNF216P1, NUDT2, LOC100507424, OBSCN, DBNDD2, RAB30-DT, ESS2, THOC5, LOX, MAPK1, EXOC3, PRICKLE2, ARL6IP6, RAP2B, CFAP251, LY6G5B, TMCC1-DT, CD68,
ABCB9, GPR156, ZNF702P, DENND5B, UQCR10, KPNA5, CSRNP1, DTD1, ZNF655, E2F7, PTPN12, CRKL, SPC25, MT2A, MAP4K2, TASOR, PIKFYVE, KDM3A, KMT5B, MMS22L, NGDN, TRMT112, SYS1-DBNDD2, SPHK1, FBXO38,
SIGLEC10, CLPTM1L, RELB, OGFRP1, VPS11, IFT22, COPS3, NCAPD2, MRPL40, LOC283887, THYN1, MLKL, PRR3, STEAP2, PYROXD1, PRIM2, ZNF614, REPS1, RAP2C, TEAD4, SMG6, HSD17B1, SH3KBP1, EMG1, ARPC2,
ARHGEF12, BOK, PACRGL, CHD6, APLP2, SFXN1, WSB2, AP4M1, PLBD1, KHNYN, STYXL1, MTREX, RIPK1, ARHGAP42, LOC646214, HROB, FBXL14, C14orf119, ADIPOR2, PBDC1, SRPK1, NDUFS8, RABGEF1, PEX26, PLIN3,
FGF7P3, RDH11, TBCB, DNAJC24, CTBP1-DT, RACK1, STK25, ZFR, SH2B3, MTMR3, ZNF551, PATL1, RFFL, TMEM223, NUDCD2, ANKAR, TMEM126B, ACOT9, RAD51L3-RFFL, KMT2E-AS1, TEX10, TSTD3P, SRI, TKFC, KLF7,
ZFC3H1, ZNF585A, VPS50, YBX3P1, ZNF462, ERCC6L, LINC00921, NUP155, TIMM8B, SYAP1, SMC3, CELF5, MEAK7, SERINC1, MIR877, DUSP7, AZI2, LRTOMT, CWC22, RPS5, RNF14, PRRC2A, PAK1, GEMIN5, PITPNB,
IK, RXRB, SMG9, GTF2A1, CPSF4, MSRA, INSRR, CPNE7, RPL13P5, RASA2, TULP3, TCN2, TIGD6, PCNX3, SACM1L, SLC2A3, CCNYL1, VPS9D1-AS1, RDH5, FOSL1, PRR13, MCIDAS, MRPL11, PIK3R4, AMN1,
OSCAR, KIF5B, UBXN1, SLC25A39, UBA6-DT, RNGTT, SEC14L2, TMEM109, FADS1, CREBRF, LOC440028, RLIM, ZSCAN22, CFAP57, LOC100130172, GTF3C6, SLC25A37, COA4, SRPRA, LOC145783, RMDN2, LINC-PINT, LOC646778, PLTP, LTBP4,
PDSS1, NLGN3, TSPYL4, TSSK2, MITD1, LRRC17, FAM86FP, POU2F2, ZFP36L1, NFYA, IL6ST, DLAT, CCDC127, LOC646626, MCFD2, DSE, FOXD2, LINC03124, PSMG4, RBM22

Low expression (684):
ABCF3, CXorf38, COX18, PIGX, UBOX5, LOC145837, NPIPA2, ADSS2, NCBP2, EIF2B5, DVL3, TBCCD1, NUBP1, VPS8, CEPT1, RCOR3, TAOK1, NPIPA3, SLX1A, GPKOW, MRPS26, SDCBP2, MRS2, MYBPC3, AHCYL1,
DYNLT2B, TVP23A, MIR423, PARL, PPP1R2, CREB3, TBC1D20, DNAJB11, MIR639, SNX5, UBOX5-AS1, SCML1, OPA1, MACROH2A1, MYO18A, TAF12, TDP2, LOC283038, PQBP1, ARL16, SOWAHD, EIF4A2, NACA4P, CLMB, PHF8,
ALDH18A1, SLX1A-SULT1A3, MTX3, SSH2, BCYRN1, STAR, GATD3, KANK1, RRAGB, ATXN10, SCAF8, DTNBP1, NKX3-1, MRPL47, SULT1A3, STPG4, C6orf62, RPL35A, SHMT2, FYTTD1, TMEM70, ANKRD19P, ZNF768, PDXDC1, CGGBP1,
GMNN, STAU2, DCUN1D1, TBL1XR1, NPIPB4, NCOA4, CCDC61, ERN2, PYROXD2, SLC51A, SNORD98, ZSCAN9, DUSP2, TSR2, PHGDH, RFC4, FBXW4, CAPS, LOC100507564, STKLD1, APOBR, MANBA, PAK2, MT-TR, ADNP,
MCCD1, CPT2, H4C5, RNF224, H2BC8, PARG, MCCC1, GGA2, ACTL6A, ZKSCAN4, SMC1B, CLHC1, CSNK2A3, USF1, WDR53, ZCCHC10, IQCK, PTPRA, PPP1R36, LGALS9, TBX21, LOC440600, CDH4, NEK9, SNORA20,
MIR922, DNAJB1, SLC9A8, ERLIN2, GOSR1, HNRNPF, DRAM2, MGME1, RNASET2, MIR3198-2, APOL4, SLCO3A1, GRIN2C, SERPINF2, APEX2, XPNPEP3, WASH7P, TMEM141, ACSS1, ACAP2, HSD17B10, KRABD5, GRIPAP1, ZSCAN29, TMEM183A,
TAB3, POLDIP3, PER2, ATP6AP1L, VLDLR, TNFRSF18, DHX58, XXYLT1, PSTPIP1, NOMO3, ACOT13, MPPE1, TULP4, TMEM183BP, SNRPE, CXXC5, DDRGK1, YTHDF1, CAMK2B, CIAO3, FAM120C, SCP2, ITPA, SNORA14B, PGBD3,
KLHL3, FXR1, USP9X, RNF114, TRIM72, DNAJC19, ZNF687, HUWE1, MKNK2, AP2M1, NOX1, ERCC6, SNORD14B, LAMTOR2, LSG1, MIR3614, ST13, MIR1292, TENT2, MIR632, ADCY5, EXD3, BRICD5, GTF2IRD2P1, TEF,
TXNDC12, NMNAT1, DYRK1A, OTUD5, COQ7, PARN, LOC285819, POLDIP2, ANGEL2, IGFALS, NUFIP2, TSPYL2, NEK8, SKA2, PIK3C2B, RBBP5, KRABD4, SNN, VIL1, TMEM150C, TIMM17B, CCDC192, ERCC4, TTC13, FUNDC1,
FSAF1, PCYT1A, RIMKLB, PDE6G, EGF, PTPN7, NUDT16L1, ZNF646, PRR14L, UBN1, TMEM41A, WAS, PPP1R9B, PDGFB, ATP6V1H, SFT2D2, ZNF639, ZNF343, PGGT1B, MCMDC2, PBLD, KNOP1, ZBTB7B, ACBD6, ATP6V1A,
NUCKS1, FLJ37035, MPC2, STK35, SLC35A2, TOR3A, CSNK2A1, PPP2CA, MRPL42P5, NOMO2, MIR570, UBE2Q1, DEPDC1B, ATP6AP1, SMAD5, ZNF34, KLHL29, LRCH3, ADAM32, SLC41A3, GFER, RAB40C, TKTL1, SIRAL2, YJU2,
ELAC1, SDHAP1, RASGRF2, ZNF263, SAR1B, DNAJA3, ERP29, SNORD17, ANAPC16, MROH6, CASK, ZNF517, ZDHHC13, NAA60, KCNH2, TBC1D7, TTC16, MT-TH, EPB41L4A, SENP5, MIR1182, DNALI1, OVGP1, ARSA, HADH,
DLG1, TMEM59, DYNLL2, ZKSCAN2, KCNAB1, PNCK, CCDC22, CAP2, GNRH2, JDP2, NDUFV3, ARL8A, TINCR, C9orf152, POLR2H, SUN2, H3P6, CELSR2, ZSCAN12P1, TUBA4A, TNK2-AS1, RAP1A, POPDC2, PSTPIP2, ACSBG1,
SCD5, COXFA4L2, TBCA, CDK5R1, NSFL1C, TRAPPC13, CD101, SOX9, GIN1, SPIDR, SMDT1, SNORA68, BTF3L4, ANKRD54, HOXB7, EIF4A3, SH3BP2, FBXO45, RBM20, SOX7, NAIP, CERT1, DUSP8, TMEM116, TMEM81,
LRP3, TAB1, SLC22A5, PDZK1, SLC16A4, TNS3, ZYG11B, VPS16, TFCP2L1, GNL3L, HNRNPDL, ETFA, MED14, SCNM1, CBX5, C3orf38, CLN3, SDF2, GLA, ABCC1, TRIM25, TMT1A, RPL36A, TRAFD1, ASAH1,
MIR937, GCHFR, CASP6, TNFAIP8L2-SCNM1, TBX19, NFE2, SLC25A25, RAB11FIP4, LUC7L, HSBP1L1, MDS2, DNASE2, NDUFB5, PANK1, DYNLT1, ATP6AP2, PDE7A, DPH6-DT, VPS35L, SAP18, SNORD110, FRAS1, MT-TW, MRPS16, MIR1227,
FAM156A, TOB1, LOC100093631, SLC25A17, TMEM192, SLC25A11, NACAD, KALRN, DEPP1, HOOK2, PTENP1, LOC100508408, CDKL3, REPIN1, PXDC1, NRSN2-AS1, SMC1A, C1orf74, PSME4, SLA2, PIGS, RNPS1, LOC148413, SDHAP2, MCCC2,
CYBC1, NINJ1, PRPF38B, ARMC1, CHCHD1, SIRT5, LFNG, ABCA12, MT-TK, TERF1, RBAKDN, SHLD1, GPRC5B, MAP3K13, GNB4, ZXDC, CHRNE, NSRP1, MIR1244-1, ERI2, EPS15L1, PHKG2, FP6628, HAUS8, SH3YL1,
RBM3, CYB5R1, LYSMD1, SARS1, PSMF1, ANKRD36BP1, CALML4, DNM3, LTC4S, LGR4, MSRB1, SUZ12P1, SLC39A5, LPAR5, INTS7, CDH23, INKA2, LRP8, FGD1, ADCK5, AGGF1, MIR3661, ZNF251, PPA2, ATP2A1,
OCEL1, FAM110A, CD160, FAM120A2P, IPMK, MIRLET7BHG, CATSPERH, CBY1, FOXRED2, GABARAP, PPP1R15B, LOC653712, THEM6, S100A4, C6orf89, RANBP9, RHBDL2, SATL1, FEM1C, TRAF3IP3, GAS5-AS1, DCTPP1, IREB2, SNHG9, YPEL3,
SERHL, SLC20A2, MIR1248, ZNF764, ZC3H7B, TIGD5, CBX8, NPIPA5, MRPL37, ZNF250, HDAC6, RPS13, LNX1, ACSM3, SNORD57, LPAR2, TSPAN3, ZCCHC3, MCU, WNK2, PTPN6, UBXN7, TIMM17A, LDLRAD2, LOC645405,
FOXO6, WTAP, STOML1, IGSF8, ARSK, BTN2A1, FASTKD5, KTI12, HINT1, MYBPC2, PEX10, EIF4G1, JOSD1, NOMO1, BLMH, MFN1, COLGALT2, GMDS, CA14, PMM2, SLC46A3, MEGF9, SNRPGP15, NUP210L, SLC30A5,
CD22, APH1A, RAB17, IGF2R, DHFR, NUP210, CC2D1A, ZFAS1, MEIOC, PRICKLE3, ABHD18, SCARA3, LOC100653137, MICOS10, MAZ, FAM89A, SNORD37, HACD2, SUV39H1, LOC100130548, FAM120B, GRHL3, ALX3, CACNA2D2, ALDH9A1,
MAP3K1, KAT8, PIAS4, FABP3, RABGAP1, HACD3, NPIPB3, CORO1A, BSX, HS6ST1, DIS3L, TECR, VMO1, YTHDC2, NT5C2, SPRTN, TIAM2, EFNA1, NHS, TCEANC2, TSPAN14, ARFIP2, PIGO, NEDD9, ZSCAN16,
CLCN2, DNAH2, GLUL, NSG1, GRAMD4, YIPF2, STX4, KIAA0825, TMEM186, CDIPT, SNORA63, TP53I13, RER1, SLX9, EFNA4, MRPL58, POLR3K, C2orf72, ARHGEF16, ARHGAP35, MIR7-1, BRD1, RDH10, UBE2I, BORCS7-ASMT,
ZSCAN31, HR, NR4A2, ROGDI, PPIA, DGAT1, TNK2, TMEM68, BAMBI, CABLES1, MED26, MIR555, TAOK2, RBBP6, TRA2B, MRPS34, GREP1, FAM234A, FCMR, KGD4, CHADL, RPL7, ZMYM5, MRPL20, AKIP1,
MAGEF1, ACOX1, RNF146, HGD, TMCO1, VPS72, IFT25, MRTFB, IGFBP2, SIRT7, GFUS, SNORD86, LOC100506459, OAT, CHAF1B, SNORA81, MBLAC2, CRYGS, HSD17B4, PUF60, LOC100131373, ZNF195, RAB33B, BOLA2B, TBC1D24,
PPP1R3D, CBX4, DCTN5, KAZN, DISP1, ZNF853, ARMC7, GCSHP3, ZNF513

Gene set: NCI-H650
disease: bronchioalveolar carci- noma; non-small cell lung cancer (lung primary) (Cell Line Ontology, CLO_0008101)
